Organism: Homo sapiens
Source: ChEA3 tissue library, osteoblast
Content: genes co-expressed with the factor in samples of this tissue

Co-expressed genes (300):
SPIDR, STAT5A, MTHFR, DENND2B, IFT140, OBSL1, PIK3R1, C1RL, MAP3K12, EEPD1, YPEL4, CYP2T1P, DPYD, GBP2, MAN1A1, AVIL, TMT1A, FOXO3, TCF4, SLC9A9, NFIA, STAT2, CH17-472G23.4, SNX18, CHD6,
CUL9, MITF, ASAP3, IL10RB, CCDC102A, PSMD10P3, CYP27A1, DNMT3A, RNF213, HECTD4, GUSBP4, NINL, TGFBR3, CTC1, DHRS3, LRIG3, KIAA1614, PLA2G6, MPZL1, NFATC4, SLC2A10, MARCHF8, GPT, SCN1A, NATD1,
WDR19, KLF15, AC010980.2, CD302, STOM, CASTOR2, ZFP41, BTN3A1, FAM20A, B3GNT9, RHOBTB3, KLHL36, ZNF608, UBA7, NUMA1, BCL6, PBXIP1, LY75-CD302, SMPDL3A, PLXNB1, PHYKPL, ARHGAP20, CLDN23, IGSF10, NIPAL2,
FAXDC2, NISCH, SLC7A5P2, TRANK1, TMEM80, VMAC, CICP14, SBNO2, PTPRS, TNS3, PEX6, STAG3, EDA2R, ANGPTL2, DAPK2, C1S, SNX29, ERMAP, HEXD, CBX6, FNDC3A, SLC49A4, PLD1, JMJD7-PLA2G4B, STK11,
MEGF8, NYNRIN, CEBPD, MIB2, C1R, PTK2B, LAMA4, KLHL22, PGM5, PDGFRA, PATJ, TBCK, FRAS1, SVEP1, ARAP1, RETREG3, ABCA6, CLUHP3, TNRC18, CROCCP3, RUNX1T1, SLC26A6, TSC2, TMTC1, RIN2,
RP5-1022E24.6, SELENBP1, TP53BP1, ATP8B4, RP11-958N24.1, ZNF516, GALT, SPATA18, MTMR3, EVC2, ADHFE1, PNPLA7, CYP7B1, KIZ, BMF, ELF1, ZNF517, H2BC6, AKT2, ADCY9, EFEMP1, PGS1, CAPN3, SLC35E2B, FCSK,
HR, FBXL14, SCAP, LRRK2, C4A, FBLN5, LPAR6, GDPD5, BBS1, HACD4, KANK1, VGLL3, ADAM33, SZT2, KCNJ2, RBL2, LDB1, CBX7, GJD3, DRAM1, PHKG1, POM121L9P, IL6ST, THRA, MXRA8,
PISD, XPC, TNS2, RP11-574F21.3, SLC27A1, JAK3, PCMTD2, GGT7, ITPKC, ERMP1, ORAI3, GRAMD4, ZBTB16, CYP39A1, SESN1, MTMR9LP, ANTXR1, BBC3, RP11-45M22.4, AKAP13, NR1H3, RSPO1, SLC12A7, SULT1C2, KANSL1,
CREBRF, EPHX2, SNX27, LPIN3, DYRK1A, LRRC25, CFLAR, TXLNA, EDNRB, KLHDC2, MST1, C10orf105, ACACB, HMGB3P2, RGMA, RAB3D, CLK4, RETREG2, CDC14B, FBLN1, PER1, ZFP36, UNC93B1, AASS, CEMIP,
TMEM184C, RASL11A, AC007679.4, PLCD3, CROCCP2, USP53, NBEA, WASHC2A, MBTPS1, DCDC2B, LAMB2, OBSCN, ACSL1, IRF2, ACVRL1, CRY2, FBLN2, SLC16A5, STX17, CP, CDS2, C1QTNF7, ARHGEF25, GAA, ARNT,
POM121L3P, ZFYVE1, SLC40A1, TSPOAP1, TSC1, PRRT3, TOB2, TMEM129, VILL, RPL32P3, PLIN4, ITPKB, POM121L7P, LBH, H6PD, KHNYN, TBC1D8, WDR27, TTC7A, STK36, H4C8, WHAMMP3, GTF2IRD2B, RP11-211G3.2, CLU,
SGSM2, SIX5, ZCCHC24, CSF1, TBC1D16, RP11-106M3.2, ADGRA2, PLEKHM2, NBPF3, DCN, SMARCC2, PLEKHH3, CRTC1, ADM, PYROXD2, PRPF40B, DGLUCY, DNAH1, PLEKHA6, PCDH18, STAT5B, PDXDC2P, CARMIL1, JUNB, AASDH

Transcription factor: STAT3 (signal transducer and activator of transcription 3)
